Set: Pyridoxine-dependent epilepsy
Species: Homo sapiens
Database: Enrichr library Rare Diseases GeneRIF ARCHS4 Predictions
Set type: genes associated with a disease
Resource: https://www.ncbi.nlm.nih.gov/gene/about-generif

Genes (200):
ANK2, PEX5L, KIAA0513, ENO2, NFASC, RAPGEF4, CAMK2N1, ADGRB2, TUBB4A, SLC8A2, CCK, BSN, STX1B, SEPTIN3, MAPK8IP2, GALNT17, CADM2, PIANP, SLC17A7, ARNT2, CPLX1, SEPTIN5, PCDHGC5, TSPAN7, HAPLN4,
CNTNAP1, CDK5R2, ADCY1, KNDC1, SPTBN4, GRIN2A, TMEM151B, PACSIN1, FAM131B, RUNDC3A, RTN3, SLC1A2, PPFIA3, SCD5, SNAP25, AK5, PSD, UNC13A, RIMS3, GABRG2, CASKIN1, RAB3A, HPCAL4, LYNX1, CHD5,
KIF3C, PHYHIP, ABCA2, CAMK2A, PNMA8B, SRCIN1, CLSTN3, MAPK8IP1, SCN2B, KCNH3, SLC6A17, GABRD, PDZD4, TMOD2, NDRG2, SYN1, TPPP, SYNPR, RBFOX1, SEPTIN4, SLC6A1, OLFM1, PPFIA4, CAMKK2, NPTXR,
ADAM11, MAPRE3, KCNJ4, DLGAP1, MAP1A, EPB41L1, YWHAG, NCDN, TMEM130, CLIP3, MTURN, PNMA2, FAM163B, SLC12A5, KCNJ9, KCNC1, BRSK2, KCNC2, LGI3, KCNQ2, DOCK3, NPTX1, PRKCZ, ATP2B2, SCAMP5,
CHRM1, PRRT2, NAPB, SNCB, PREPL, ATP2B3, APLP1, CEND1, ASPNAT, CAMK2B, ATP1A3, GAS7, ARHGEF4, NDRG4, KIF5A, UNC5A, CALM3, GABBR1, AGAP2, TMEM59L, SYP, ATP6V0A1, LONRF2, B3GAT1, CALM1,
SNPH, ZNF365, CPLX2, IDS, SCN2A, MGAT5B, STX1A, RPH3A, GABRA1, DIRAS1, PPP2R2C, STXBP1, NRXN2, CHN1, PTPN5, SYT1, NYAP1, RASGRF1, ATP1B2, NRGN, PRKAR1B, RP5-1187M17.10, SV2A, JPH4, STMN3,
APBB1, KCNA2, GNAO1, SLC25A23, GDI1, HPCA, GPRC5B, DNM1, SNAP91, NSG2, SLC6A7, MAPT, SLC22A17, GRIN1, APBA1, FBXL16, KCNT1, JPH3, PAQR6, RAB6B, SYT11, ADAM22, NGEF, NCS1, ATP9A,
DLG2, CA11, SV2B, SYNGR1, PHF24, KCNA1, YWHAH, VSNL1, LMTK3, CADM3, CABP1, DNAJC6, DLG4, ENC1, SYN2, VAMP2, FAIM2, KIF1A, BRSK1, KCNS1, SULT4A1, IQSEC3, DIRAS2, CPNE6, HCN2
